# Post-transplant lymphoproliferative disorder, polymorphic

Organism: Homo sapiens
Source: DisGeNET, all sources
Class: Neoplastic Process

Score below 0.1, mostly text-mined (8):
- BCL6 (BCL6 transcription repressor)
- IGH (immunoglobulin heavy locus)
- IRF4 (interferon regulatory factor 4)
- MYC (MYC proto-oncogene, bHLH transcription factor)
- NRAS (NRAS proto-oncogene, GTPase)
- SDC1 (syndecan 1)
- TP53 (tumor protein p53)
- PWWP3A (PWWP domain containing 3A, DNA repair factor)

UMLS: C1301361
